# calcium, potassium:sodium antiporter activity

Organism: Escherichia coli K-12
Source: Gene Ontology annotations
Aspect: molecular function
Evidence codes: IBA biological aspect of ancestor

Enables the transfer of a solute or solutes from one side of a membrane to the other according to the reaction: Ca2+(in) + K+(in) + Na+(out) = Ca2+(out) + K+(out) + Na+(in).

Genes annotated directly (1):
- yrbG (putative transport protein YrbG): enables, IBA

Identifier: GO:0008273
Parent terms: is a calcium:sodium antiporter activity; is a solute:potassium antiporter activity
